Relations of Homo sapiens ZC3H14 in curated interaction databases, through Pathway Commons

ZC3H14 interacts with AATF (BioGRID) [PMID 31363146]; ACE2 (BioGRID) [PMID 36057605]; AK7 (IntAct/BioGRID) [PMID 26496610]; APEX1 (BioGRID) [PMID 28986522]; ARGLU1 (BioGRID) [PMID 33961781]; ARHGAP23 (BioGRID) [PMID 32203420]; ARHGEF19 (IntAct/BioGRID) [PMID 32203420]; ARHGEF4 (BioGRID) [PMID 32203420]; ARL6IP4 (IntAct/BioGRID) [PMID 26186194, 28514442, 33961781]; ATG16L1 (BioGRID) [PMID 30196744]; BRD4 (BioGRID) [PMID 32416067]; BTBD8 (IntAct/BioGRID) [PMID 26496610]; CALCA (BioGRID) [PMID 33961781]; CAMKV (IntAct/BioGRID) [PMID 28514442, 33961781]; CCDC8 (BioGRID) [PMID 24711643]; CCDC9 (BioGRID) [PMID 33961781]; CDK4 (IntAct/BioGRID) [PMID 26496610]; CDKL1 (BioGRID) [PMID 33961781]; CFTR (IntAct) [PMID 36012204]; CHTOP (BioGRID) [PMID 33961781]; CIT (BioGRID) [PMID 31586073]; CLK2 (IntAct/BioGRID) [PMID 28514442, 33961781]; CLK3 (BioGRID) [PMID 33961781]; CPSF1 (BioGRID) [PMID 29395067]; CPSF6 (BioGRID) [PMID 35271311].
ZC3H14 interacts with CUL3 (BioGRID) [PMID 35563538]; CUL7 (BioGRID) [PMID 24711643]; DDIT3 (IntAct/BioGRID) [PMID 25416956]; DDX21 (BioGRID) [PMID 35271311]; DDX39A (BioGRID) [PMID 33961781]; DDX39B (BioGRID) [PMID 33961781, 35271311]; DHX8 (BioGRID) [PMID 34079125]; DOT1L (BioGRID) [PMID 35850772]; DYNLT1 (BioGRID) [PMID 26638075]; DYNLT3 (IntAct/BioGRID) [PMID 32296183]; EIF4A3 (IntAct/BioGRID) [PMID 23084401, 29395067]; ELAVL1 (BioGRID) [PMID 29395067]; ELAVL2 (IntAct/BioGRID) [PMID 28514442, 33961781]; ESR1 (IntAct/BioGRID) [PMID 31527615]; ESR2 (BioGRID) [PMID 29509190]; EXOC7 (IntAct/BioGRID/HPRD) [PMID 16189514]; EZH2 (BioGRID) [PMID 27634302]; FBXW7 (BioGRID) [PMID 33658012]; G3BP1 (BioGRID) [PMID 26777405]; GLB1 (BioGRID) [PMID 33961781]; GLDC (BioGRID) [PMID 34244482]; GLE1 (BioGRID) [PMID 32460013]; GSK3A (BioGRID) [PMID 27684187]; H4C1 (BioGRID) [PMID 30804502]; H4C11 (BioGRID) [PMID 30804502].
ZC3H14 interacts with H4C12 (BioGRID) [PMID 30804502]; H4C13 (BioGRID) [PMID 30804502]; H4C14 (BioGRID) [PMID 30804502]; H4C15 (BioGRID) [PMID 30804502]; H4C16 (BioGRID) [PMID 30804502]; H4C2 (BioGRID) [PMID 30804502]; H4C3 (BioGRID) [PMID 30804502]; H4C4 (BioGRID) [PMID 30804502]; H4C5 (BioGRID) [PMID 30804502]; H4C6 (BioGRID) [PMID 30804502]; H4C8 (BioGRID) [PMID 30804502]; H4C9 (BioGRID) [PMID 30804502]; HDAC2 (BioGRID) [PMID 30737378]; HECW2 (BioGRID) [PMID 24163370]; HMGB1 (IntAct/BioGRID) [PMID 29721183]; HNRNPC (BioGRID) [PMID 33961781]; HNRNPCL1 (BioGRID) [PMID 33961781]; HNRNPU (IntAct/BioGRID) [PMID 30021884]; HNRNPUL2 (BioGRID) [PMID 33961781]; HOOK2 (BioGRID) [PMID 19273536]; HSF2 (IntAct/BioGRID) [PMID 26496610]; IFI16 (BioGRID) [PMID 25693804]; ITCH (IntAct) [PMID 37219487]; KPNB1 (IntAct/BioGRID) [PMID 26496610]; KRT20 (IntAct/BioGRID/HPRD) [PMID 16189514].
ZC3H14 interacts with KRT27 (IntAct/BioGRID) [PMID 32296183]; LMNB1 (BioGRID) [PMID 35271311]; LRPPRC (IntAct/BioGRID) [PMID 26496610]; LRRC42 (BioGRID) [PMID 22939629]; LUC7L (IntAct/BioGRID) [PMID 28514442]; LUC7L2 (IntAct/BioGRID) [PMID 26186194, 28514442, 33961781]; MAGOH (IntAct) [PMID 23084401]; MAPRE1 (BioGRID) [PMID 35271311]; MAPT (IntAct) [PMID 26269332]; MEN1 (BioGRID) [PMID 35850772]; MKI67 (IntAct/BioGRID) [PMID 26949251]; MKRN2 (BioGRID) [PMID 32460013, 33961781]; MYC (BioGRID) [PMID 35013218, 36424410]; MYCN (BioGRID) [PMID 35013218]; NAA40 (BioGRID) [PMID 33916271]; NCBP1 (IntAct) [PMID 32960270]; NCBP3 (IntAct/BioGRID) [PMID 26382858, 32960270, 34079125]; NKAP (BioGRID) [PMID 33961781]; NKAPD1 (IntAct/BioGRID) [PMID 28514442, 33961781]; NUP42 (BioGRID) [PMID 33961781]; NUP50 (BioGRID) [PMID 34079125]; NXF1 (BioGRID) [PMID 29395067]; OBSL1 (BioGRID) [PMID 24711643]; PABPC5 (BioGRID) [PMID 33961781]; PCNA (IntAct) [PMID 26030842].
ZC3H14 interacts with PDHA1 (IntAct/BioGRID) [PMID 29128334]; PDK3 (BioGRID) [PMID 35831314]; PINK1 (BioGRID) [PMID 31300519]; PLEKHA4 (BioGRID) [PMID 31091453]; PNN (IntAct/BioGRID) [PMID 28514442, 33961781]; PUF60 (BioGRID) [PMID 33961781]; PYHIN1 (BioGRID) [PMID 28077445]; RALY (BioGRID) [PMID 33961781]; RALYL (IntAct/BioGRID) [PMID 26186194, 28514442, 33961781]; RBM33 (BioGRID) [PMID 35271311]; RBM39 (BioGRID) [PMID 28302793, 35271311]; RBM8A (BioGRID) [PMID 35271311]; RHOC (BioGRID) [PMID 33961781]; RICTOR (BioGRID) [PMID 35973513]; RNF151 (BioGRID) [PMID 33961781]; RNF2 (BioGRID) [PMID 24457600]; RNPS1 (BioGRID) [PMID 33961781]; RP9 (BioGRID) [PMID 33961781]; SAP18 (BioGRID) [PMID 33961781]; SARNP (IntAct/BioGRID) [PMID 28514442, 33961781]; SENP3 (BioGRID) [PMID 26511642]; SF3A1 (BioGRID) [PMID 35271311]; SH3BP1 (BioGRID) [PMID 32203420]; SH3KBP1 (BioGRID) [PMID 33961781]; SIRT7 (BioGRID) [PMID 22586326].
ZC3H14 interacts with SNIP1 (IntAct/BioGRID) [PMID 26186194, 28514442, 33961781]; SNRNP70 (IntAct/BioGRID) [PMID 28514442, 29802200, 33961781]; SNRPA (BioGRID) [PMID 35271311]; SNRPA1 (IntAct/BioGRID) [PMID 28514442, 33961781]; SNRPB (BioGRID) [PMID 35271311]; SNRPC (BioGRID) [PMID 33961781]; SNRPF (BioGRID) [PMID 35271311]; SOS2 (BioGRID) [PMID 32203420]; SRRM1 (BioGRID) [PMID 16159877]; SRSF11 (BioGRID) [PMID 33961781]; SRSF3 (BioGRID) [PMID 33961781]; SRSF4 (BioGRID) [PMID 33961781]; SRSF6 (BioGRID) [PMID 33961781]; SRSF7 (BioGRID) [PMID 33961781]; SSRP1 (BioGRID) [PMID 35271311]; STAU1 (BioGRID) [PMID 36232890]; SUZ12 (BioGRID) [PMID 27634302]; TCTE1 (IntAct) [PMID 26638075]; TERF2IP (BioGRID) [PMID 34079125]; THOC1 (IntAct/BioGRID) [PMID 26496610, 29395067]; THOC2 (IntAct/BioGRID) [PMID 26496610]; THOC5 (IntAct/BioGRID) [PMID 26496610]; THOC7 (IntAct/BioGRID) [PMID 26496610]; THRAP3 (BioGRID) [PMID 33961781]; THUMPD3 (BioGRID) [PMID 22939629].
ZC3H14 interacts with TIPARP (BioGRID) [PMID 35439318]; TNIP1 (BioGRID) [PMID 33961781]; TNIP2 (BioGRID) [PMID 27609421]; TOP1 (BioGRID) [PMID 35271311]; TPT1 (BioGRID) [PMID 28846114]; TRIM67 (BioGRID) [PMID 36215168]; TYW3 (BioGRID) [PMID 33961781]; UBAP2 (BioGRID) [PMID 22939629]; UBE2S (BioGRID) [PMID 22939629]; VIRMA (BioGRID) [PMID 29507755]; WRAP73 (IntAct/BioGRID) [PMID 26545777, 28514442, 33961781]; WSB2 (IntAct/BioGRID) [PMID 28514442, 33961781]; YWHAH (IntAct/BioGRID) [PMID 26496610]; ZC3H11A (BioGRID) [PMID 33961781]; ZC3H18 (IntAct/BioGRID) [PMID 28514442, 33961781]; ZCCHC17 (IntAct/BioGRID) [PMID 28514442, 33961781]; ZNF207 (BioGRID) [PMID 22939629]; ZRANB1 (BioGRID) [PMID 35944360].